GO term: response to mercury ion
Species: Dictyostelium discoideum
Database: Gene Ontology annotations
Description: Any process that results in a change in state or activity of a cell or an organism (in terms of movement, secretion, enzyme production, gene expression, etc.) as a result of a mercury ion stimulus.
Identifier: GO:0046689
Synonyms: response to mercury
Parent terms: is a response to metal ion
Aspect: biological process
Evidence codes: IDA direct assay

Genes annotated directly (19):
- H2Bv3 (histone H2B domain-containing protein): involved in, IDA PMID:26888062
- H4b (histone H4): involved in, IDA PMID:26888062
- prdx4 (thioredoxin peroxidase): involved in, IDA PMID:26888062
- DDB_G0276445 (heat shock protein Hsp70 family protein): involved in, IDA PMID:26888062
- nola4 (DKCLD domain-containing protein): involved in, IDA PMID:26888062
- rfa1 (OB fold-containing protein, nucleic acid binding): involved in, IDA PMID:26888062
- arpC (actin related protein 3): involved in, IDA PMID:26888062
- DDB_G0284963 (hypothetical protein): involved in, IDA PMID:26888062
- arpD (actin related protein 4): involved in, IDA PMID:26888062
- arpB (actin related protein 2): involved in, IDA PMID:26888062
- DDB_G0275859 (leucine-rich repeat-containing protein): involved in, IDA PMID:26888062
- H3a (histone H3): involved in, IDA PMID:26888062
- wdr12 (NLE domain-containing protein): involved in, IDA PMID:26888062
- DDB_G0275459 (RNA recognition motif-containing protein RRM): involved in, IDA PMID:26888062
- H4a (histone H4): involved in, IDA PMID:26888062
- DDB_G0292586 (regulator of chromosome condensation domain-containing protein): involved in, IDA PMID:26888062
- H3b (histone H3): involved in, IDA PMID:26888062
- atp5b (ATP synthase beta chain, mitochondrial): involved in, IDA PMID:26888062
- rbbD (WD-40 repeat-containing protein): involved in, IDA PMID:26888062
